Compound: Kinome_583
Species: Homo sapiens
Database: DSigDB
Evidence: kinase inhibitor profiling, Roche panel

Targets (6):
- FLT4 (fms related receptor tyrosine kinase 4): Ki 0.794328 nM
- CSF1R (colony stimulating factor 1 receptor): Ki 1.58489 nM
- KIT (KIT proto-oncogene, receptor tyrosine kinase): Ki 1.0 nM
- FLT1 (fms related receptor tyrosine kinase 1): Ki 0.125893 nM
- KDR (kinase insert domain receptor): Ki 7.94328 nM
- FLT3 (fms related receptor tyrosine kinase 3): Ki 1.0 nM
